Organism: Rattus norvegicus
Source: Rat Genome Database disease ontology annotations
Evidence codes: ISO sequence orthology

Genes annotated directly (1):
- Cacnb4 (calcium voltage-gated channel auxiliary subunit beta 4): ISO from CTD; ISO from OMIM; ISO from ClinVar PMID:25741868

Disease: episodic ataxia type 5
An episodic ataxia that is characterized by dysarthria and vertigo, develops in early childhood, and has material basis in autosomal dominant inheritance of mutation in the CACNB4 gene.
Identifier: DOID:0050993
Synonyms: EA5
Parent terms: is a cerebellar ataxia; is a episodic ataxia
